Organism: Homo sapiens
Source: ChEA3 tissue library, liver
Content: genes co-expressed with the factor in samples of this tissue

Co-expressed genes (300):
ZNF611 ZNF525 ZNF28 ZNF813 ZNF816 ZNF468 ZNF137P ZNF766 ZNF845 ZNF765 ZNF808 ZNF610 ZNF600 ZNF836 ZNF321P ZNF880 TPM3P9 ZNF83 ZNF43 FSIP1 ZNF92 IQANK1 ZNF415 ZNF107 ZNF432
ZNF708 ZNF14 BCLAF3 RIMS1 ZNF571 ZNF737 ZNF154 ZNF649 RP11-234A1.1 ZNF431 CTD-2331H12.8 MAP9 ZNF702P ZNF260 ABO MAP3K1 ZNF567 AC025335.1 ARHGAP8 EDRF1 ARHGEF38 ZNF138 ZNF549 TESMIN ZNF550
RCAN3 SPIN4 OBI1 ZNF761 INPP4B MED13L SDK2 PSPC1 RP11-309L24.4 RAB3D CDKL5 UBE2Q2 TULP4 ZNF528 PTMAP5 PXDNL ZNF793 ZNF543 ZNF714 ARID2 RP11-618P13.1 ZNF626 RP11-255H23.2 CREB1 ZNF614
SPTLC1 OVOL1 ZSCAN32 NSD3 ZNF286A CHFR RALGPS1 TANC2 EIF2B2 CSNK1G1 ZNF347 ZNF555 ZNF551 ZNF283 ZNF607 GATA3 SRGAP1 ZBED5 SLC25A51 NR2E3 FER1L5 ZNF487 PPFIA1 NBEA TMF1
HCAR1 ZNF93 ZSCAN12 RP11-345P4.6 ARID3B PRKACB BICD1 ZNF211 ZNF430 CDC14A BPTF TAOK1 TRPS1 ZNF969P HNRNPA1P14 RP11-252A24.2 GTF3C2 MED17 RPS6KB1 ZNF613 BBS12 SANBR FAM53C MCPH1 STAM
DFFB CTPS2 NKAIN1 GSTCD FAM231D PRLR RP11-88E18.1 SYTL2 AC093724.2 TLK2 CSNK2A1 STK4 ATCAY ZNF90 ZNF544 TRIM17 ERBB4 RP11-557C9.1 MED27 TNRC18P1 HNRNPUP1 LRRC37BP1 KAT6B ZDHHC20 PGR
CSNK1A1 ZNF718 OVOL2 KRT8P46 PPM1D ZNF160 CTD-2008P7.6 ITIH6 MTA3 CST9 FAR1 ASRGL1 AACS GPR139 CALM1 RPS9P1 ZNF267 VTI1A CSPG4P10 RP13-726E6.2 HSPA14 ZNF480 ZBED4 RP11-124L9.2 ZNF829
ZNF85 ZNF583 ZNF322 ZNF91 KHDRBS2 KDM5B PRR34 USP3 RP11-16O13.1 IDS HLA-L GAN CERS6 MAPKAPK5 SLC25A24 TRPV5 TFCP2L1 RP1-283E3.4 ZNF253 TMEM191C RP11-575N15.1 ZNF473 SACK1F ZSCAN5A FAM219B
ARSG NCBP3 CA5B METTL6 LRRC37B IQCC BRIX1P1 ZCCHC18 RHOBTB2 ZNF586 AMZ2 HMGN4 ELAPOR1 TC2N RAD17P1 SMPDL3B EPN3 EPB41L4A ZNF273 ABHD11 ZNF785 ZNF256 PHF21B ZNF382 KIF27
ZNF776 ZNF404 PRR12 TET1 TTF2 LRRC37A11P CTD-2046J7.1 ZMYM4 ZNF630 CHRNA5 CROCCP3 PARG ZNF532 ZNF486 STK26 SRPK2 PDPR ZNF548 ZFP90 RP11-58E21.1 ERCC8 RP11-848P1.9 ATXN7L3B ZNF792 YWHAZ
TBC1D9 RNF2 KRT18P7 TCTN2 MED6 GRAMD4P8 MRPS6 UHRF2P1 NBDY TMEM120B ZNF286B VAV3 AP4B1 GALNT7 ZNF320 CASP8AP2 FAR2 MYLIP ZNF827 TMC7 MEAK7 UBOX5 LRRC8B VWA2 ZMYND8
MRTFB RHBDL2 C6orf132 RGS22 AC156455.2 ERV3-1 ANKRD36 ZNF526 AVL9 LCORL ZNF518A RPL13AP5 LASP1NB USP49 LRIF1 CCDC157 PRDM4 TMEM167A ZNF17 ZNF417 DNAAF4 PNRC2 ZNF101 RBM4B TMC4

Transcription factor: ZNF701 (zinc finger protein 701)
